Phenotype: normal proton transport
Species: Schizosaccharomyces pombe
Database: PomBase single-locus phenotype annotations
Description: A cellular process phenotype observed in the vegetative growth phase of the life cycle in which proton (H+) transport is normal (i.e. indistinguishable from wild type).
Identifier: FYPO:0001169
Synonyms: normal hydrogen ion transport; normal proton transmembrane transport; normal proton transport during vegetative growth
Parent terms: is a normal transport

Genes whose perturbation gives this phenotype (2):
- pmk1 (MAP kinase Pmk1): pmk1delta (deletion, Substance quantification) PMID:9762918
- pzh1 (serine/threonine protein phosphatase Pzh1): pzh1delta (deletion, Substance quantification) PMID:9762918
